microRNA set: mRNA 3'-UTR binding (GO:0003730)
Species: Rattus norvegicus
Database: miEAA, GO Annotations indirect mature

microRNAs (11):
rno-miR-134-5p rno-miR-141-3p rno-miR-144-3p rno-miR-181a-5p rno-miR-21-5p rno-miR-30a-5p rno-miR-30b-5p rno-miR-30c-5p rno-miR-34a-5p rno-miR-450a-5p rno-miR-451-5p
